Organism: Danio rerio
Source: Gene Ontology annotations
Aspect: biological process
Evidence codes: IBA biological aspect of ancestor

Genes annotated directly (1):
- src (SRC proto-oncogene, non-receptor tyrosine kinase): involved in, IBA

GO term: progesterone receptor signaling pathway
A nuclear receptor-mediated signaling pathway initiated by a progesterone binding to an intracellular receptor of the nuclear receptor protein family, and ending with regulation of a downstream cellular process, e.g. transcription.
Identifier: GO:0050847
Synonyms: intracellular progesterone receptor signaling pathway; nuclear receptor-mediated progesterone signaling pathway; progesterone receptor signalling pathway
Parent terms: is a nuclear receptor-mediated steroid hormone signaling pathway
